Organism: Schizosaccharomyces pombe
Source: PomBase single-locus phenotype annotations

Genes whose perturbation gives this phenotype (1):
- dhc1 (dynein heavy chain, minus-end directed microtubule motor Dhc1): dhc1-d2 (unknown, Not assayed or wild type, microscopy) PMID:10366596

Further genes annotated to more specific terms (5):
alp14, dis1, sad1, klp2, pat1

Phenotype: abnormal meiotic centromere clustering
A cellular process phenotype in which centromere clustering is abnormal during one or both meiotic nuclear divisions. Centromeres are normally located in one or two clusters away from the spindle pole body during meiosis.
Identifier: FYPO:0004086
Synonyms: abnormal centromere clustering during meiosis
Parent terms: is a abnormal protein localization during meiotic cell cycle
Child terms with annotated genes: abnormal meiotic centromere clustering resulting in centromere-spindle pole body colocalization during prophase (1); abnormal meiotic centromere clustering with centromeres dissociated from spindle pole body (1); abnormal meiotic centromere clustering during meiotic prophase I (3)
